ZNF565 (zinc finger protein 565)
Homo sapiens, TransmiR v3, ChIP-seq

Level 1: binding at a predicted promoter (1):
hsa-mir-12136

Level 2: binding at a promoter supported by high-throughput data (1):
- hsa-mir-612
